Organism: Caenorhabditis elegans
Source: Gene Ontology annotations
Aspect: molecular function
Evidence codes: IBA biological aspect of ancestor; IEA electronic annotation

Genes annotated directly: enables, IEA; IBA (9):
acs-17, acs-5, acs-15, acs-22, acs-3, acs-4, acs-18, acs-13, acs-20

GO term: long-chain fatty acid-CoA ligase activity
Catalysis of the reaction: a long-chain fatty acid + ATP + CoA = a long-chain fatty acyl-CoA + AMP + diphosphate. A long-chain fatty acid has an aliphatic tail containing 13 to 22 carbons.
Identifier: GO:0004467
Synonyms: long-chain acyl-CoA synthetase activity; long-chain-fatty-acid-CoA ligase activity; long-chain-fatty-acyl-CoA synthetase activity
Parent terms: is a fatty acid-CoA ligase activity
Child terms with annotated genes: arachidonate-CoA ligase activity (4)
